Organism: Homo sapiens
Source: DSigDB
Evidence: PubChem bioassay activity

Targets (1):
- KCNH2 (potassium voltage-gated channel subfamily H member 2)

Compound: NSC135784
